# acinar cell

Organism: Danio rerio
Source: Alliance of Genome Resources curated wild-type expression
Aspect: zebrafish anatomy

A secretory cell that is grouped together with other cells of the same type to form grape shaped clusters known as acini (singular acinus).

Genes expressed here (4):
- pglyrp6 (peptidoglycan recognition protein 6): (Adult, immunohistochemistry) PMID:17892854
- prss1 (serine protease 1): (Hatching:Long-pec, RNA in situ) PMID:27474396
- pglyrp5 (peptidoglycan recognition protein 5): (Adult, immunohistochemistry) PMID:17892854
- pglyrp2 (peptidoglycan recognition protein 2): (Adult, immunohistochemistry) PMID:17892854

Further genes annotated to more specific terms (1):
nr5a2

Identifier: ZFA:0009277
Synonyms: acinar cells
Parent terms: is a cell
Child terms with annotated genes: pancreatic acinar cell (2)
